P-type trefoil, conserved site
Homo sapiens, Harmonizome dataset InterPro Predicted Protein Domain Annotations

Link: https://www.ebi.ac.uk/interpro/entry/IPR017957
Set type: protein domain
Association: protein-protein domain associations by sequence similarity to domain signatures
Measurement: association by computational motif search

Genes (8):
GAA, MGAM, SI, TFF1, TFF2, TFF3, ZP1, ZP4
